Organism: Canis lupus familiaris
Source: Gene Ontology annotations
Aspect: biological process
Evidence codes: IBA biological aspect of ancestor; IEA electronic annotation; ISS sequence or structural similarity

Genes annotated directly (2):
- SDCCAG8 (SHH signaling and ciliogenesis regulator SDCCAG8): involved in, IBA; IEA
- VEGFA (vascular endothelial growth factor A): involved in, ISS

Genes annotated directly: involved in, IEA (4):
ATOH8, DAB2IP, ITGB1BP1, NOTCH1

Further genes annotated to more specific terms (27):
A0A8I3RV69, BCL10, BMP4, BMP7, CELSR1, GATA3, GDNF, GREM1, GRHL3, HES5, HOXA1, IRX3, LOC609612, LUZP1, MTHFD1L, NOG, OSR1, PAX8, PHACTR4, PODXL, PRICKLE1, RALA, SEMA4C, SOX9, TGFB1,
TGFB2, VASP

GO term: tube formation
Creation of the central hole of a tube in an anatomical structure through which gases and/or liquids flow.
Identifier: GO:0035148
Synonyms: tube lumen formation
Parent terms: is a anatomical structure formation involved in morphogenesis; part of tube morphogenesis
Child terms with annotated genes: tube closure (13); semicircular canal formation (1); epithelial tube formation (26)
